Organism: Sus scrofa
Source: Gene Ontology annotations
Aspect: molecular function
Evidence codes: IBA biological aspect of ancestor; IEA electronic annotation

Genes annotated directly (2):
- BLM (BLM RecQ like helicase): enables, IBA; IEA
- WRN (WRN RecQ like helicase): enables, IBA; IEA

Genes annotated directly: enables, IBA (4):
FANCM, RECQL, RECQL4, RECQL5

GO term: four-way junction helicase activity
Unwinding a DNA helix of DNA containing four-way junctions, including Holliday junctions, driven by ATP hydrolysis.
Identifier: GO:0009378
Synonyms: ATP-dependent four-way junction DNA helicase activity; ATP-dependent four-way junction helicase activity
Parent terms: is a DNA helicase activity
